Organism: Homo sapiens
Source: Enrichr library Enrichr Users Contributed Lists 2020
Set type: gene lists contributed by users
Resource: https://maayanlab.cloud/Enrichr

Genes (36):
C4A AOC3 CFAP44 C8B SERPINH1 COL5A1 TGFBI THBS4 S100A7 COL2A1 APOB KRT1 S100A7A COL1A2 FMOD APOC3 NCAM1 C1QTNF3 C4B_2 CDH13 CD109 FN1 AOC2 SPARC IGFBP2
RCN3 IGFALS C4B IGFBP3 COL6A1 COL1A1 RBP4 LRP1 IGFBP4 S100A9 S100A7P3

Gene set: Sub Fraction Of Lrc
